hydrolase activity, hydrolyzing O-glycosyl compounds
Bos taurus, Gene Ontology annotations

Catalysis of the hydrolysis of any O-glycosyl bond.

Identifier: GO:0004553
Synonyms: O-glucosyl hydrolase activity
Parent terms: is a hydrolase activity, acting on glycosyl bonds
Child terms with annotated genes: lactase activity (1); lysozyme activity (17); L-iduronidase activity (1); beta-fructofuranosidase activity (1); chitinase activity (5); poly(ADP-ribose) glycohydrolase activity (2); mannosidase activity (20); galactosidase activity (8); glucosidase activity (13); trehalase activity (1); fucosidase activity (2); hexosaminidase activity (18); amylase activity (2); alpha-sialidase activity (4); glycosylceramidase activity (5); heparanase activity (1); mannosyl-glycoprotein endo-beta-N-acetylglucosaminidase activity (1); alpha-L-arabinofuranosidase activity (2); glucuronidase activity (5); xylanase activity (1); [protein]-3-O-(N-acetyl-D-glucosaminyl)-L-serine/L-threonine O-N-acetyl-alpha-D-glucosaminase activity (1); phlorizin hydrolase activity (1)
Aspect: molecular function
Evidence codes: IBA biological aspect of ancestor; IEA electronic annotation; ISS sequence or structural similarity

Genes annotated directly (2):
- ABHD10 (abhydrolase domain containing 10, depalmitoylase): enables, IEA; IBA
- ADPRS (ADP-ribosylserine hydrolase): enables, IEA; ISS

Genes annotated directly: enables, IEA (31):
MGAM GBA3 CHIA IDUA LOC786974 NAGA GLA CTBS KL GLB1 F1MVE6 MANBA GLB1L3 GAA GANAB HEXD GLB1L2 SI KLB LCT GBA2 LOC613282 GANC GUSB GLB1L
LOC101904377 HEXB GNE LCTL HEXA GBE1

Further genes annotated to more specific terms (70):
EDEM2 EDEM3 HYAL1 AMY2B HYAL3 NAGLU NEU4 LOC112446693 LOC781349 ENGASE SPACA3 LYZ HPSE MANEA LOC100138271 NEU3 LALBA TREH NAGPA LOC781146 CEMIP LOC100336900 LOC509761 FUCA2 MAN1A1
E1BBU8 LOC528518 LOC523503 MAN2C1 MAN1A2 LOC107132586 NEU2 SPAM1 OTOGL HYAL4 GM2A MAN2A2 CEMIP2 FUCA1 LYZ1 MAN1B1 OGA LYG2 MAN1C1 SPACA5 PARG E1BG16 OTOG LOC539383 MAN2A1
PGGHG GBA1 GALC LOC781835 NEU1 LOC532207 MANEAL MOGS MAN2B1 LOC281287 LYZ2 EDEM1 LYSB HYAL2 LYZL6 LYZL1 LYZL4 OVGP1 LYZ3 AGL
